# Slc9a2

Organism: Mus musculus
Source: miEAA, miRTarBase mature

microRNAs (4):
- mmu-let-7b-5p
- mmu-miR-19b-3p
- mmu-miR-26a-5p
- mmu-miR-301b-3p
